Organism: Homo sapiens
Source: Harmonizome dataset DepMap CRISPR Gene Dependency
Set type: cell line
Association: gene-cell line associations by sensitivity of cell line to gene knockdown
Measurement: relative cell proliferation

Genes (602):
CA4, EPHA1, ZNF671, SLC7A2, TFAP2E, MEOX1, ECE1, IMPA1, AQP4, KAT2B, TACO1, ARHGEF19, PLD5, SCUBE3, SATB1, KCNMA1, INSL3, COL9A3, NRROS, TF, ZNF513, IGFBP4, FANCD2OS, ITPR1, PTPN21,
SIPA1L3, PHOX2B, ZNF551, RHOB, WNT9B, STX6, EIF4EBP1, HDHD3, CEP85L, SOX14, ISL1, MEGF8, HMGB2, CELA2A, CYTIP, LCE3D, PDP1, TRABD, SOX11, ZNF780B, UMOD, MRRF, PAQR3, PON1, OGG1,
ANGPT1, DHRS3, PALM, TRAPPC10, GUCY2D, ZNF556, OGFOD3, SECTM1, SLC35F2, IFFO2, RAP1GAP, CD300E, MSI1, SYDE2, KAT14, PIM1, FBRSL1, CBR4, RNF32, LYPLA2, ZNF773, PURA, MED13, ZSCAN30, AGFG2,
S100A4, MBOAT4, IFNA17, RGS21, EID2B, ZBED3, PCDHB7, PHC2, PUS1, P2RX1, EXOC6B, EFCAB14, OR6F1, TSC22D3, GBP5, PIWIL2, PNPLA7, TMCC2, GARIN4, ABCC9, RAP2A, NSG1, NFATC3, OR1L1, INPPL1,
MTRF1, RBMS3, OR4C6, WNT5A, TBX4, ZNF469, DPEP2, ERN2, DISP3, TMEM178A, TMED9, RASGRF2, ENGASE, ARHGEF10L, PLEKHA7, MNMIP1, SV2C, MMP19, METTL24, CNTFR, GTPBP2, MUC17, GARIN3, PREP, TNP2,
M6PR, HMBS, UNC119B, NCMAP, BLCAP, NUBPL, PYGL, OCA2, KLHDC8A, SPINK13, ESRRB, MC3R, FAM194C, SNTB1, ADGRA2, LIN28B, ANKRD62, MDGA1, TMEM129, TGIF2, CAPN7, LGALS4, PPP6R2, LRRC45, STX7,
CORT, CHGB, SNX17, SNCB, ZMYM3, TNFRSF1B, UROS, KIF1B, GCNT2, NPTX1, WSB2, TIGD4, TRIM63, MTMR14, PRLHR, DSPP, DLX3, SELENON, USP45, PHF2, LY86, EBF1, NDUFAF5, COPS9, GTPBP1,
ACOX2, CEBPA, WDFY3, SLC6A6, MKRN3, SIVA1, FILIP1, CAPN9, RMND1, MAMLD1, PITPNC1, DACH1, CADPS, CFAP107, BRWD1, IL17D, WASHC4, GTPBP10, SPACDR, ZNF428, MT1A, ST8SIA3, MBD3, DCHS2, IGFBP1,
LRRN2, COMMD5, METTL27, SNTB2, SEMG1, CEP135, GALNT6, NINJ2, COX14, RSPO3, P2RX4, MBOAT7, CAPN1, ZNF580, AURKC, PSG2, CBX7, RMDN1, GPC1, ZKSCAN3, LHFPL5, NUP62CL, TBC1D16, BANK1, OR4X1,
MPP4, PRDM11, PTGES3, MGAM, ROBO2, AKNA, PAEP, ZNF683, CEND1, SLC18B1, VSTM2L, SLC22A3, ULBP3, IGF2BP1, PCDHGA9, IZUMO3, SMCO4, IL26, IFNL1, SCO1, FBXW4, COX16, TAS1R2, GATA3, LUZP1,
BPHL, SCN1A, XCL2, ENTPD2, PI15, CBLC, SDCBP2, RCN1, PPM1N, UBR2, PITX3, PET100, EPHB4, IER5L, TMC6, KMT2B, MT1F, EBF3, LMTK1, OSBPL3, B3GNT4, CAPN15, ABCG4, PPP1R26, MTNR1B,
PDE6G, CUL7, HOMER2, NDUFA3, CBX4, SCO2, GUCY2C, ABRACL, ST6GALNAC3, SYNE4, TDP1, CMC1, TP53I3, ZNF552, MTG1, RAB24, SPESP1, PREPL, SACK1C, PAQR7, GNA13, PIEZO1, STT3B, ITIH2, ZNF668,
TMEM70, CCDC68, LAMA5, SNAP29, SLC7A8, TMEM88, NEFH, LGALS7B, XRCC1, RNPEP, DCXR, CT47B1, MLC1, NSDHL, RIPPLY2, SLC47A1, MAPKAPK5, PRODH2, IDH1, SOCS2, BPNT1, EIF4EBP3, SBF2, GZMM, GHRL,
RAD50, NUDCD2, LIG3, THTPA, CEP170, CPNE5, SPICE1, MLLT3, CITED2, LZTS1, ARFIP1, TRAPPC9, RHOXF1, MRM3, RUNDC1, MTERF2, SERPINB8, PHRF1, MDM4, INPP5E, TRIP13, MFSD2A, GALNT9, SRSF4, KHDRBS1,
PLEKHM2, NFKBID, C1orf198, RNF151, NBR1, GOLGA8M, POGLUT3, MAST2, ARL8B, TAMALIN, SFXN4, NHERF4, HLA-C, KIF27, TMPRSS3, MELTF, KRTAP10-1, VGLL4, KCNJ5, MISP, DDC, GDI1, PIGV, NDFIP1, PRSS12,
RTN4IP1, POC1B, TSACC, HAVCR1, CXCR3, TSC1, CYP2F1, CYS1, HIC1, GAB4, RAB38, NECTIN1, SMTNL2, PSMF1, LDB1, RIN3, ERMN, MLLT1, AKAP6, KRTAP10-3, ROPN1L, TAF9B, GFRA4, BPIFB4, FAM107A,
FAM114A2, KIF13A, FBXO44, FASTKD5, INSC, LRP11, MBD1, MTFMT, TFB1M, MPV17L2, GPAT4, FH, UQCC2, FHIP1B, LRRC57, CCDC6, ARHGAP8, CDC42EP4, UGT1A4, RUNX2, ARID1A, DDX28, CYP27B1, ABCG1, ANGPTL7,
MAF, TPGS1, ZNF10, IRAG2, H4C7, PET117, CRIPT, RECK, MATN4, MPG, RGS14, FREM1, MMP23B, PIMREG, BMPR1A, MESP2, CHST11, MAPRE2, SPATA13, OXSM, METRN, DCN, RALGDS, KRT12, C16orf86,
MTCH1, GAREM2, HNMT, EPHA2, NHS, MLX, CEACAM8, HEATR3, CACNA1H, MALSU1, RPUSD3, SPAG4, ENHO, HAND2, NTN1, TNNT2, NHSL3, MLH1, GFM2, HCN2, PTPRG, SRGAP3, DAPK3, A1BG, CCDC190,
ORM1, TBC1D13, HIBADH, SSX7, SEPTIN9, TMEM127, GJA1, FEZF2, PIGQ, RTN1, ZFP30, TRIM49D1, CS, ADAMTS6, INSRR, STAT5A, USP4, FANCD2, COX15, PARN, PPP3R2, HIGD2A, ETNK2, ARHGAP23, NDEL1,
CFAP77, PAM, NOA1, FAM229B, EMC9, BHLHE41, MPP3, KRT6A, PINX1, SLC25A10, FAM86B2, KLHL29, PIGO, CYP2J2, TSC2, IRGC, EMP1, OR2L5, LRRC46, HPS3, LYPD2, CNTNAP3, SUCLA2, RPS6KB2, OR10G8,
ZNF211, MLLT6, GGN, ACAA2, ADAMTS14, ALAD, PLXNA4, ANPEP, FGD2, WDTC1, HDAC5, MMP17, ARSA, VWC2L, LAMA4, SREK1IP1, DNASE1L1, PACS2, MPPED1, BAG4, SCN5A, GFY, ZNF654, TMEM101, HIF1AN,
IFITM2, MICU1, TMEM218, MRM2, DDX39A, KCNAB1, RDH14, FOXO3, NT5C1A, UBE3A, GALM, RTN2, DHX58, TRIM8, FASTKD4, TBX2, COA6, CIROZ, ADAMTS9, MARCHF11, ALOX12, CCDC93, LRWD1, ALKBH1, CCIN,
TMEM42, CCR7, CILP2, PHLPP1, DMRTA2, SSPN, CD93, SLC25A18, SULT1C3, RGS13, PIM3, GP5, RORB, STAP2, DVL3, GABRD, PRB2, COA3, MRPL51, CSF1R, KIT, IBA57, ACTN4, TK2, ATP10D,
UTS2, PCBP3

Gene list: CHP134
Neuroblastoma cell line (Cancer Dependency Map)
Link: https://depmap.org/portal/cell_line/ACH-001338
